# CTBP1

Organism: Homo sapiens
Source: miEAA, NPInter precursor

microRNAs (3):
- hsa-mir-148a
- hsa-mir-148b
- hsa-mir-26a-1
